Gene set: GOBP_THIAMINE_TRANSPORT
Species: Homo sapiens
Database: MSigDB 2026.2.Hs, GO biological process
Description: thiamine transport
Exact source: GO:0015888

Members (9):
- SLC44A4 (solute carrier family 44 member 4)
- SLC47A1 (solute carrier family 47 member 1)
- SLC35F3 (solute carrier family 35 member F3)
- SLC19A2 (solute carrier family 19 member 2)
- SLC25A19 (solute carrier family 25 member 19)
- SLC22A1 (solute carrier family 22 member 1)
- SLC19A3 (solute carrier family 19 member 3)
- SLC22A2 (solute carrier family 22 member 2)
- SLCO5A1 (solute carrier organic anion transporter family member 5A1)
